Transcription factor: ZNF224 (zinc finger protein 224)
Species: Homo sapiens
Database: ChEA3 tissue library, urinary
Content: genes co-expressed with the factor in samples of this tissue

Co-expressed genes (300):
ZNF780A, ZNF780B, CCDC144BP, PUS7L, ZNF529, ZNF37BP, ZNF225, ZNF546, ZFP14, ZNF519, ZNF37A, ZFP30, DDHD1, ZNF585A, REV3L, ZBTB37, POU5F2, ZNF736, ZNF284, NOPCHAP1, TBC1D32, TIGD1, CSPG4P12, ZNF493, ZNF221,
ZNF234, ZNF562, CPLANE1, KPNA5, POC1B, ZNF226, MCM9, UGGT2, B4GALNT2, MON2, RPAP2, LINS1, TOGARAM1, ODF2L, ZNF621, DOP1A, FRK, RICTOR, DPY19L3, THADA, NHLRC2, ZNF283, LCLAT1, ZNF207, MMS22L,
ZNF451, SFT2D2, ZNF544, HERC2P9, ANGEL2, PPIP5K2, BCAS3, HACE1, MIPOL1, INTU, DNAJC10, ALG10B, FAM106A, FAM241A, ALG11, EFHC1, GK5, NAPG, SPATA6L, CYB5R4, CCDC125, ZNF100, ERVW-1, ICE2, NXNL2,
ATP9B, ASTN2, SMG1P3, GOLGA2P5, ZNF121, GEN1, PIK3C3, ZNF776, INTS6, USP32P2, TEX9, ZNF568, ZNF480, KIAA1328, SMG1, DGKE, SZT2, RIF1, PIAS2, CLN5, NF1, USP45, RP11-484L7.2, FSIP2, ZNF227,
USP33, ZNF571, RP11-124L9.2, ZNF461, USP15, MGA, ABCA5, RAD51B, AC073333.1, ZNF549, ZC3H11D, AC009060.1, GDAP2, ZNF8, HELB, STK33, SHPRH, ZSCAN30, ADAM32, LRRC37A2, WDPCP, TMC2, RUFY2, PHIP, DLEU1,
ZNF507, RBM22P4, YTHDC2, OMG, HLA-DQA1, S100PBP, CEP350, CEP43, TAS2R15P, METTL8, UBE3D, CCDC169, CCDC122, CFAP69, PRDM7, ZFYVE16, ZNF417, ZDHHC15, ZNF264, SULT1B1, RGPD5, ZNF573, RANBP17, ALPK1, SLC35A3,
PGAP1, ZNF200, CCDC144A, AL023806.1, TECRL, CLASP2, MTRFR, AL136097.1, SERPINA10, ZNF594, AKR1B15, ALMS1, ZNF268, LRRTM4, RP1-76C18.1, KYNU, ARL17B, SCART1, ZNF470, ZNF81, ARL17A, EFCAB3, TPH2, SCAF11, ZNG1F,
FAM228B, SHISA9, N4BP2L2, PGBD2, ZNF670-ZNF695, FRA10AC1, TMEM161B, ASB3, IGFL4, NEDD4, CCDC30, ADAMTSL3, CYB5R5, NR2C1, TMEM212, RP11-1023L17.1, RP11-160A9.3, LCN15, ZNF790, RP11-453N18.1, SMCHD1, RSRP1, ALOX12P2, C12orf76, C8orf34,
TRAPPC3L, GLB1L3, CEP192, TAS2R64P, WHAMMP2, RP11-47I22.4, PTCD3, ZNF460, RP11-124L9.1, GSTO2, FNTA, SLFN12L, BIRC6, BPTF, INO80C, MCOLN3, REL, SRD5A1, TAS2R30, DST, ZNF181, ZNF235, ZNF426, CFLAR, FBXL4,
RGPD6, SOD2, TMEM182, ZNF471, ZDHHC21, CTD-2554C21.2, FGF13, EML6, PFN1P2, RP11-619A10.1, MBD5, CCDC83, HELZ, ZNF587B, CACNB4, ZNF814, NFX1, PDE6A, ZNF280D, TUBE1, ZNF605, TAS2R13, AC000367.1, ZNF543, RSKR,
OLA1P3, ZNF708, ATG14, APOL4, AP002962.1, ADGB, EPPIN, CDKL5, NAA25, EFCAB6, CEP295, SMG1P1, TBCK, UNC80, ATG2B, ZNF711, MLH3, ZMYM2, AFG2A, MDN1, CCDC90B, RASEF, VPS13B, NBPF9, KLRD1,
RP11-474L11.5, WASH5P, C4BPB, ZNF567, ZNF260, ANKRD20A19P, CTD-2566J3.2, RELCH, DELEC1, ZNF26, SCAI, ZNF772, TPM3P9, RP11-75A9.3, ZC3H8, NAIP, KCNV1, ZYG11B, ZNG1A, GALR1, ZNF611, DICER1, PDE6C, TCAF2, ZNF429
